negative regulation of tumor necrosis factor production
Homo sapiens, Harmonizome dataset GO Biological Process Annotations

Any process that stops, prevents, or reduces the frequency, rate, or extent of tumor necrosis factor production. (Gene Ontology, GO_0032720)

Link: http://amigo.geneontology.org/amigo/term/GO:0032720
Set type: biological process
Association: gene-biological process associations from curated gene annotations
Measurement: association by literature curation

Genes (35):
GHSR BPI NLRC3 TWIST1 C5AR2 GSTP1 TNFAIP3 POMC MC1R IRAK3 AXL NOD2 LBP SELENOS TRIM27 HSF1 NFKBIL1 FOXP3 ACP5 LILRB1 CD34 TSPO ARRB2 GHRL GAS6
IL10 BCL3 TWIST2 TLR4 RARA ZC3H12A CACTIN ORM1 ADIPOQ CIDEA
